Echovirus E11 1C(VP3)
Homo sapiens, Enrichr library Virus-Host PPI P-HIPSTer 2020

Set type: human proteins that interact, or are predicted to interact, with a virus or viral protein
Resource: http://phipster.org/

Genes (43):
SELP SVEP1 CSMD3 CFHR2 GABBR1 CSMD1 FN1 C4BPA EP300 CD46 YWHAG VCAM1 SRPX YWHAZ CFH NPM1 ICAM1 C2 CSNK2A1 CSMD2 C4BPB SEZ6L2 STAT3 CD8A CFHR5
YWHAQ SUMO2 ATP1B1 GRB2 CD55 C6 CFHR3 SRC YWHAH YWHAE SFN CFHR4 BRCA1 CFHR1 SUSD4 YWHAB FBLN7 STAT1
